# ZNF483 (zinc finger protein 483)

Organism: Homo sapiens
Source: ChEA3 tissue library, lung
Content: genes co-expressed with the factor in samples of this tissue

Co-expressed genes (300):
TRIM72 ZNF527 LGI1 ZNF891 GPLD1 NPFFR1 FBXO48 ZNF268 ZDHHC15 TCEANC2 ZNF333 MYH7B SLC25A45 PGBD4 INTS6 CICP27 GPALPP1 AC000367.1 ACSF3 MOGAT3 HNRNPA1P54 AP3B2 ZBTB25 SUZ12P1 CRPPA
AMER3 RP11-111M22.2 XKR4 ICA1L ZNF26 ALG14 ZNF546 CFAP251 CACNA1E SLC4A1 CDKL1 ZNF66 FEM1A ZNF557 EFCAB11 ZNF506 CNR2 SLC26A4 ARIH1 CACNA1A ZNF320 SLC36A2 TCEANC CNGB1 DNASE1
KCNMB1 SPATA17 PDZD7 SFI1 PDE11A ANKS4B STXBP4 RPLP0P2 CRX PPARA NKAP AP1M1 PCDHB1 MMS22L RNFT2 ATXN3 TAF8 CEP43 ZNF570 ZNF969P SHISA9 SPMIP5 MDGA2 HYKK RSKR
PIAS2 MARVELD3 FOXP2 GSTO2 SLC30A7 METTL21A ZNF200 MEIOC SLC25A16 MYO15A STK31 SCLY KIN ZNG1E INO80C DPP6 PPIL6 MAS1 PDE6A LLNLF-187D8.1 KLLN VPS53 RBFOX3 IBA57 ZNF70
COL19A1 LCLAT1 XPNPEP3 EMX2 ZNF285 ZNF493 C4orf36 SLITRK5 NR6A1 MTO1 SLC16A10 TTC7B RP11-484L7.1 RP11-307A17.2 PRKN MTHFD2P1 CSF2RA NAALADL2 GPR83 TTC39C KIF6 NUBPL FAM76A NOL9 GDPGP1
SCUBE1 LYPD4 AC083899.1 EXOSC6 NANOG RSRC1 SCRG1 ZNF578 ZNF284 SRGAP1 RPS6KA5 ASPA NUGGC ASGR1 RPGRIP1L PCDHGB6 SLC25A48 RP1-34L19.1 A1BG PPIAL4G ZNF414 SULT1A1 LRRC2 NPAS3 TRIM41
ZNF419 KLHL33 RP11-503N18.5 TIPE1 GPR157 ZNF19 RHD COMMD4 CHST6 U2AF1L4 GTF2IP13 TRMT9B GRIN2B CDH8 FUT2 ZSWIM1 SPATA6L SLC24A4 ZNF793 RPS2P45 SLC35E3 CPEB1 ZNF426 GPR35 KIR3DX1
EFR3B C3orf70 KCNC4 LRRC37A CYB5R5 CA5A TUBGCP4 GPATCH2 ZNF562 SYT12 TMC2 MGAT4C GCM1 RP11-9J18.1 CORIN PCNX2 CADPS STPG1 AC002429.5 BROX DNAL1 KCNB1 CRYBB2P1 ARHGEF9 PCBD2
ZNF778 ANKS1B BTBD9 ATP6V0A2 EFCAB3 KAT7 ZBTB20 SERAC1 PATE4 TBC1D32 KCNJ3 RND2 CELF5 ACVR2B ZNF37BP SCAND2P RAD51D MOBP KLHL30 ZBTB8B FAM221A KSR2 RP11-10O17.1 ABCA9 METTL16
CYP3A5 EYS RP5-994D16.11 CCDC30 SERPINA10 GDAP2 SRGAP2B YIPF4 ABHD12B SLC38A9 DR1 HTRA4 CACNB4 TIMM50 ASB3 ZNF652 ABC7-42418200C9.1 PPM1N ZNF674 RP11-74M13.4 KXD1 HELB NEK8 SLC29A4 ZNF556
ZNF7 C15orf40 RBM22P2 ERVW-1 PKD1L2 TPH2 ZNF519 ZKSCAN3 SLC15A1 CTC-281F24.3 BPNT1 ALG11 SUCLG2P4 RYR3 C2orf81 EFCAB12 RP11-484L7.2 CFAP69 MYLK3 CHST12 RDH16 MORN3 IGFL4 CPN2 AC091493.1
CFAP107 RP11-308D16.2 FBXL20 C8orf34 MCF2L2 RRN3P3 WDPCP DAW1 DELEC1 ZNF568 ANKLE1 NIBAN3 C4BPB SCIN FBXL17 ACOT11 ZNF286B HINFP CCDC122 FAM135B FAM47E ACSM2A ZNF445 OPRD1 SLC2A4
